MT1HL1 (Homo sapiens): relations recorded in curated interaction databases

MT1HL1 interacts with SMIM11 (IntAct/BioGRID) [PMID 30021884].